GO term: histone lactyltransferase (CoA-dependent) activity
Species: Bos taurus
Database: Gene Ontology annotations
Description: Catalysis of the reaction: (L-lysyl-[histone] + lactoyl-CoA = CoA + H+ + N(6)-lactoyl-L-lysyl-[histone].
Identifier: GO:0120301
Synonyms: histone lactyltransferase (CoA dependent) activity; histone lactyltransferase activity (CoA dependent)
Parent terms: is a peptide lactyltransferase (CoA-dependent) activity; is a histone modifying activity
Aspect: molecular function
Evidence codes: IEA electronic annotation

Genes annotated directly (1):
- EP300 (E1A binding protein p300): enables, IEA
